# cos

Organism: Homo sapiens
Source: Harmonizome dataset Phosphosite Textmining Biological Term Annotations
Set type: biological term
Association: protein-biological term associations by occurrence of biological term in abstracts of publications describing phosphosite on protein
Measurement: association by text-mining

Genes (77):
- ACP1 (acid phosphatase 1)
- ADRB2 (adrenoceptor beta 2)
- AIP (AHR interacting HSP90 co-chaperone)
- AKT1 (AKT serine/threonine kinase 1)
- AR (androgen receptor)
- ATP1A1 (ATPase Na+/K+ transporting subunit alpha 1)
- ATP2B4 (ATPase plasma membrane Ca2+ transporting 4)
- BTK (Bruton tyrosine kinase)
- CABP1 (calcium binding protein 1)
- CASQ2 (calsequestrin 2)
- CBL (Cbl proto-oncogene)
- CD33 (CD33 molecule)
- CDK2 (cyclin dependent kinase 2)
- CEACAM1 (CEA cell adhesion molecule 1)
- CHRNB1 (cholinergic receptor nicotinic beta 1 subunit)
- CHRND (cholinergic receptor nicotinic delta subunit)
- CNN1 (calponin 1)
- CNN3 (calponin 3)
- CRIP2 (cysteine rich protein 2)
- CRK (CRK proto-oncogene, adaptor protein)
- CYP1A1 (cytochrome P450 family 1 subfamily A member 1)
- EEF1A1 (eukaryotic translation elongation factor 1 alpha 1)
- ESR1 (estrogen receptor 1)
- FLT3 (fms related receptor tyrosine kinase 3)
- GATA1 (GATA binding protein 1)
- GHR (growth hormone receptor)
- GLP1R (glucagon like peptide 1 receptor)
- GSTA4 (glutathione S-transferase alpha 4)
- GYS1 (glycogen synthase 1)
- HNRNPK (heterogeneous nuclear ribonucleoprotein K)
- IL2RB (interleukin 2 receptor subunit beta)
- ILK (integrin linked kinase)
- IRS1 (insulin receptor substrate 1)
- ITPR1 (inositol 1,4,5-trisphosphate receptor type 1)
- KCND2 (potassium voltage-gated channel subfamily D member 2)
- KCNK2 (potassium two pore domain channel subfamily K member 2)
- MAP3K1 (mitogen-activated protein kinase kinase kinase 1)
- MAPK1 (mitogen-activated protein kinase 1)
- MAPK3 (mitogen-activated protein kinase 3)
- NOS3 (nitric oxide synthase 3)
- NTRK2 (neurotrophic receptor tyrosine kinase 2)
- ODC1 (ornithine decarboxylase 1)
- PAG1 (phosphoprotein membrane anchor with glycosphingolipid microdomains 1)
- PDE4A (phosphodiesterase 4A)
- PDE4B (phosphodiesterase 4B)
- PDE4C (phosphodiesterase 4C)
- PDE4D (phosphodiesterase 4D)
- PIK3R1 (phosphoinositide-3-kinase regulatory subunit 1)
- PLCG1 (phospholipase C gamma 1)
- PLD2 (phospholipase D2)
- PLEK (pleckstrin)
- PRKAA1 (protein kinase AMP-activated catalytic subunit alpha 1)
- PRKAB1 (protein kinase AMP-activated non-catalytic subunit beta 1)
- PRKCA (protein kinase C alpha)
- PRKCB (protein kinase C beta)
- PRKCD (protein kinase C delta)
- PRKCI (protein kinase C iota)
- PRKCQ (protein kinase C theta)
- PRKCZ (protein kinase C zeta)
- PTK2 (protein tyrosine kinase 2)
- RAPGEF1 (Rap guanine nucleotide exchange factor 1)
- RB1 (RB transcriptional corepressor 1)
- RPS6KA1 (ribosomal protein S6 kinase A1)
- RRAS (RAS related)
- RUNX3 (RUNX family transcription factor 3)
- RXRA (retinoid X receptor alpha)
- SKAP2 (src kinase associated phosphoprotein 2)
- SLC18A2 (solute carrier family 18 member A2)
- SNTA1 (syntrophin alpha 1)
- SPTAN1 (spectrin alpha, non-erythrocytic 1)
- SRF (serum response factor)
- STAT5A (signal transducer and activator of transcription 5A)
- STAT5B (signal transducer and activator of transcription 5B)
- SYK (spleen associated tyrosine kinase)
- TAL1 (TAL bHLH transcription factor 1, erythroid differentiation factor)
- YWHAB (tyrosine 3-monooxygenase/tryptophan 5-monooxygenase activation protein beta)
- ZAP70 (zeta chain of T cell receptor associated protein kinase 70)
